Lipotes vexillifer: curated Gene Ontology annotations
Source: UniProt-GOA
Evidence codes: ISS sequence or structural similarity

NADH dehydrogenase (ubiquinone) activity (molecular function, GO:0008137)
- MT-ND4L (NADH-ubiquinone oxidoreductase chain 4L): enables, ISS

heparan sulfate proteoglycan binding (molecular function, GO:0043395)
- APOE (Apolipoprotein E): enables, ISS

heparin binding (molecular function, GO:0008201)
- APOE: enables, ISS

identical protein binding (molecular function, GO:0042802)
- APOE: enables, ISS

low-density lipoprotein particle receptor binding (molecular function, GO:0050750)
- APOE: enables, ISS

cholesterol efflux (biological process, GO:0033344)
- APOE: involved in, ISS

chylomicron remnant clearance (biological process, GO:0034382)
- APOE: involved in, ISS

high-density lipoprotein particle assembly (biological process, GO:0034380)
- APOE: involved in, ISS

intermediate-density lipoprotein particle clearance (biological process, GO:0071831)
- APOE: involved in, ISS

lipoprotein biosynthetic process (biological process, GO:0042158)
- APOE: involved in, ISS

melanosome organization (biological process, GO:0032438)
- APOE: involved in, ISS

triglyceride-rich lipoprotein particle clearance (biological process, GO:0071830)
- APOE: involved in, ISS

very-low-density lipoprotein particle clearance (biological process, GO:0034447)
- APOE: involved in, ISS

extracellular exosome (cellular component, GO:0070062)
- APOE: located in, ISS

extracellular matrix (cellular component, GO:0031012)
- APOE: located in, ISS

extracellular region (cellular component, GO:0005576)
- BDNF (Neurotrophic factor BDNF precursor form): located in, ISS
- APOE: located in, ISS

extracellular vesicle (cellular component, GO:1903561)
- APOE: located in, ISS

high-density lipoprotein particle (cellular component, GO:0034364)
- APOE: part of, ISS

intermediate-density lipoprotein particle (cellular component, GO:0034363)
- APOE: part of, ISS

low-density lipoprotein particle (cellular component, GO:0034362)
- APOE: part of, ISS

mitochondrial inner membrane (cellular component, GO:0005743)
- MT-ND4L: located in, ISS
- MT-CYB (Cytochrome b): located in, ISS

multivesicular body, internal vesicle (cellular component, GO:0097487)
- APOE: located in, ISS

respiratory chain complex I (cellular component, GO:0045271)
- MT-ND4L: part of, ISS

very-low-density lipoprotein particle (cellular component, GO:0034361)
- APOE: part of, ISS
